L-idonate 5-dehydrogenase (NAD+) activity
Escherichia coli K-12, Gene Ontology annotations

Catalysis of the reaction: L-idonate + NAD+ = 5-dehydro-D-gluconate + NADH + H+.

Identifier: GO:0102198
Synonyms: L-idonate 5-dehydrogenase activity (NAD-dependent)
Parent terms: is a L-idonate 5-dehydrogenase [NAD(P)+] activity
Aspect: molecular function
Evidence codes: IEA electronic annotation

Genes annotated directly (1):
- idnD (L-idonate 5-dehydrogenase): enables, IEA
